Gangliosidosis
Homo sapiens, Enrichr library Jensen DISEASES

Set type: genes associated with a disease
Resource: http://diseases.jensenlab.org/

Genes (15):
- ARSA (arylsulfatase A)
- GAA (alpha glucosidase)
- GALNS (galactosamine (N-acetyl)-6-sulfatase)
- GLB1 (galactosidase beta 1)
- HEXB (hexosaminidase subunit beta)
- HHEX (hematopoietically expressed homeobox)
- KIF11 (kinesin family member 11)
- MCOLN1 (mucolipin TRP cation channel 1)
- MCOLN2 (mucolipin TRP cation channel 2)
- MCOLN3 (mucolipin TRP cation channel 3)
- NEU1 (neuraminidase 1)
- NEU3 (neuraminidase 3)
- OGA (O-GlcNAcase)
- PCAT18 (prostate cancer associated transcript 18)
- PSAP (prosaposin)
